# CCNC

Organism: Homo sapiens
Source: Harmonizome dataset Pathway Commons Protein-Protein Interactions
Set type: interacting protein
Association: protein-protein associations from low-throughput or high-throughput protein-protein interaction data
Measurement: association by data aggregation

cyclin C. The protein encoded by this gene is a member of the cyclin family of proteins. The encoded protein interacts with cyclin-dependent kinase 8 and induces the phophorylation of the carboxy-terminal domain of the large subunit of RNA polymerase II. The level of mRNAs for this gene peaks in the G1 phase of the cell cycle. Two transcript variants encoding different isoforms have been found for this gene. [provided by RefSeq, Jul 2008] (NCBI Entrez Gene Database, 892)

Genes (366):
ACIN1, ACSL1, ACSL3, ACSL4, AFF1, AFF4, AFG3L2, AGPS, AHCTF1, AIFM1, AKAP8L, ALDH3A2, ANAPC1, ANAPC2, ANAPC5, APMAP, APOD, ARFGEF1, ARFGEF2, ARL8B, ATAD3A, ATAD3B, ATP1A1, ATP1B3, ATP2A2,
ATP2B4, ATP5F1A, ATP5F1B, ATP5F1C, ATP5PB, ATP5PO, ATR, AUP1, AZGP1, B3GNT1, BAG2, BCAP31, BRD4, CAD, CANX, CAPRIN1, CCAR1, CCNH, CCNT1, CCNT2, CCT3, CDC23, CDK19, CDK3, CDK8,
CDK9, CERS1, CHD9, CIP2A, CISH, CLCC1, CLPB, CLPTM1, CLPX, CLU, CMSS1, COMT, COPA, COPB1, COPB2, CREBBP, CSTF1, CYB5R3, CYP51A1, DDB1, DDOST, DDX20, DDX21, DDX31, DDX39B,
DDX3X, DDX50, DDX52, DHCR7, DHRS7, DHRS7B, DICER1, DIMT1, DNAJA1, DNAJA2, DNAJB12, DNALI1, DNM2, DPM1, DYNC1H1, DYNC1I2, DYNC1LI1, DYNC1LI2, EAF1, EAF2, EEF1A1, EIF4A1, ELL, ELL2, EMD,
EPHX1, ERC1, ERCC3, ESR1, ESR2, ESYT1, ESYT2, EXOC4, FAF2, FANCD2, FAR1, FBL, FBXW7, FDFT1, GCN1, GDPD1, GLUD1, GNPAT, GOLGA2, GPAT4, GPC4, GTF2F1, HACD3, HADHA, HAUS7,
HAX1, HCFC1, HDAC6, HEATR1, HECTD1, HERC2, HLA-C, HM13, HNRNPF, HNRNPM, HSD17B12, HSPA1B, HSPA1L, HSPA8, HSPA9, HSPD1, HUWE1, IPO4, IPO7, IPO8, KANSL3, KLHDC2, KPNA2, LETM1, LMAN2,
LMBR1, LMNA, LPCAT1, LRPPRC, LRRC59, LUC7L3, MBP, MCM2, MDN1, MED1, MED10, MED11, MED12, MED13, MED13L, MED14, MED15, MED16, MED17, MED18, MED19, MED20, MED21, MED22, MED23,
MED24, MED25, MED26, MED27, MED28, MED29, MED30, MED31, MED4, MED6, MED7, MED8, MED9, MOGS, MON2, MTDH, MTX1, MYBBP1A, NCLN, NDUFS2, NDUFS3, NIPSNAP1, NLRX1, NOC4L, NOL8,
NOLC1, NOMO1, NONO, NOP56, NOP58, NOTCH1, NPM1, NSDHL, NUMA1, NUP205, NUP210, NUP93, OSBPL8, PGAM5, PGRMC1, PGRMC2, PHGDH, PIKFYVE, PIP, PNN, POLR2A, POLR2B, POLR2C, POLR2D, POLR2E,
POLR2F, POLR2G, POLR2H, POLR2I, POLR2J, POLR2K, POLR2L, PPIG, PPP6C, PPT1, PRKAR2A, PRKDC, PRP4K, PRPF19, PSMC6, PTBP1, PTGES2, PTOV1, PTPN1, PYCR2, RAB11A, RAB14, RAB2A, RAB4A, RAB5B,
RAB5C, RAB6A, RAB7A, RAB8A, RAD23B, RAI14, RANGAP1, RB1, RBM39, RDH11, RDH13, RECQL5, RFC3, RNPS1, RPAP2, RPL14, RPL3, RPN1, RSL1D1, RTN4, RUVBL1, SACM1L, SCAMP3, SCCPDH, SCFD1,
SCO2, SEC22B, SEC61A1, SLC25A3, SLC25A5, SLC3A2, SLC7A5, SMAD1, SMAD2, SMAD3, SMAD4, SMARCA2, SMARCB1, SMARCC1, SMARCC2, SMARCD1, SMC1A, SMC3, SMC4, SMN2, SNRPD1, SOCS2, SPAG5, SPTLC1, SPTLC2,
SRP68, SRP72, SRPRB, SRSF3, STT3A, STT3B, SUCLA2, TAF1, TAF10, TAF15, TAF2, TAF4, TAF5, TAF6, TAF7, TARDBP, TBC1D15, TBCD, TCOF1, TFRC, TIMM50, TM9SF4, TMED9, TMEM161A, TMLHE,
TMPO, TMX1, TNPO1, TOMM70, TOR1AIP1, TP63, TRAFD1, TRAP1, TRIM28, TRIP13, TRMT112, TTI1, TTN, TUBA1B, TUBA1C, TUBB4B, TUFM, U2SURP, UBB, UBC, UBE3C, UBR5, UBTF, UNC45A, VAC14,
VAT1, VCP, WRNIP1, XPO1, XPO5, YME1L1, YWHAB, YWHAE, YWHAG, YWHAQ, YWHAZ, ZBTB9, ZC3H13, ZCCHC10, ZNF18, ZNF281

Link: http://www.ncbi.nlm.nih.gov/gene/892
